# LDB1 (LIM domain binding 1)

Organism: Homo sapiens
Source: TFLink, small-scale evidence

Targets (3):
- BMP7 (bone morphogenetic protein 7): inferred by curator [TRRUST]; PMID 17452977, 29087512
- TCF3 (transcription factor 3): chromatin immunoprecipitation assay, inferred by curator [GTRD, TRRUST]; PMID 29087512, 27924024, 10767331
- TCF7L1 (transcription factor 7 like 1): inferred by curator [TRRUST]; PMID 29087512, 10767331
